# vibratory urticaria

Organism: Rattus norvegicus
Source: Alliance of Genome Resources disease annotations
Evidence codes: IEA electronic annotation

A physical urticaria that is characterized by itching, reddish skin and swelling within minutes of local exposure to dermal vibration and that has material basis in heterozygous mutation in the ADGRE2 gene on chromosome 19p13.

Associated genes (1):
- Adgre5 (adhesion G protein-coupled receptor E5): implicated via orthology, IEA based on ADGRE2 (Hsa)

Identifier: DOID:1554
Synonyms: ADGRE2-RELATED CONDITION; AUTOSOMAL DOMINANT VIBRATORY URTICARIA; VBU; VIBRATORY ANGIOEDEMA
Parent terms: is a physical urticaria; is a angioedema
